# Short-segment aganglionic megacolon

Organism: Homo sapiens
Source: Human Phenotype Ontology gene annotations

A type of aganglionic megacolon in which the aganglionic segment does not extend beyond the upper sigmoid.

Genes with this phenotype in their diseases (2):
- SOX10 (SRY-box transcription factor 10): PCWH syndrome (OMIM:609136, 1/3)
- ERBB2 (erb-b2 receptor tyrosine kinase 2): visceral neuropathy, familial, 2, autosomal recessive (OMIM:619465, 2/2)

Identifier: HP:0011284
Parent terms: is a Aganglionic megacolon
